MET (MET proto-oncogene, receptor tyrosine kinase)
Homo sapiens, KEA3, BioGRID 2021 library

Content: binding partners from BioGRID

Interacting proteins (126):
SHC3, KDELR2, SOS1, SOCS3, SH2D2A, PTPN11, ABL2, MAP2K3, RANBP9, NF2, MATK, LGALS9, STAP1, SPSB2, TNS3, HSPA4, RASSF1, CDKN2B, SPSB1, SLA2, MYC, STAT3, LAMP1, ITGB1, HCK,
SH2D1A, SPSB3, HSH2D, SH2B2, PTPRO, SCGB1D1, CDH1, SHC2, FGFR4, CRK, ERBB2, CD44, VIRMA, GSK3B, DCN, EGFR, VAV3, SH2D3C, HSP90AB1, PTEN, CASP3, MAP2K5, ZAP70, HSP90AA1, SOCS1,
FBXO6, ERBB3, PIK3R3, CBL, GRB14, GLMN, SH3KBP1, YES1, CBLC, HGF, PIK3R2, SH3BP2, FES, STK11, SH2B1, GRB2, TEC, PCBP1, PTK6, CHEK1, BTK, TNS2, LRIG1, ITGAV, CDK4,
SPSB4, TNS4, PLCG1, CTNNB1, SRC, RASA1, CCND2, ITK, FZR1, FGR, NCK2, LYN, SFN, CDK6, TP53, GGA3, INPPL1, HRAS, SHC4, RAF1, RANBP10, SYK, PLCG2, SOCS2, LATS2,
GRB7, NCK1, GNG12, EPHA2, SH2D1B, MET, GLIS2, CEACAM21, BCAR3, SHC1, TNS1, BLK, LCK, TERT, STUB1, SOCS6, SHD, TXK, SH2B3, PIK3R1, HGS, SOCS5, VAV2, SHB, GAB1,
GAB2
